Organism: Homo sapiens
Source: TFLink, small- and large-scale evidence (part 4 of 4)

Targets, continued:
TBC1D17, PAX9, RUMY1, ATP5PB, ZNF844, LRRC73, SEC31B, DHX36, PDGFD, SNRPC, EIF2B5, RNF39, TTC3, ZBTB18, CMC4, TRABD2B, SNX1, CLECL1, PEX5L, PLXNB2, FSCN1, RUFY2, LCK, ARL5C, LRRC58,
AGAP3, BTBD19, CSF2RA, ZNF280D, METTL6, KTN1, PORCN, MORN1, C5orf67, SLC38A1, AMBRA1, ZFYVE27, FBXW5, DIMT1, TNPO2, ZFPM1, ADAM30, PTPRM, ZBTB16, CPEB4, ARL3, CBLN3, SLC25A23, PAK1, HAX1,
RFLNA, LRRC14, WASHC5, CYP3A4, TMEM39B, ZNF384, CA11, HLTF, GEMIN7, B4GALT2, CLRN3, CHCT1, OCEL1, H1-4, RBMS2, GPR135, PRMT5, NFKB2, TJP3, TSLIG3C, RPS11, ZNF76, ZBTB37, FPR2, DACT3,
LRRC20, RBM12, MTHFSD, MTNAP1, WEE1, ZNF223, ILDR2, CHRAC1, ALOXE3, INAVA, KCNA3, ZNF708, TTYH3, POU2F3, MUC5B, ISY1, PSMA6, RABL3, JOSD1, LAMA5, DGAT1, XAF1, TATDN3, RAC1, MAGED1,
SHANK1, PPP3R1, TMEM268, ENTPD2, PDLIM7, ODAD4, MAT2A, LRP3, MRPL22, ADIPOQ, CIMAP2, RAB3IL1, ACYP2, SLC35A3, COX6B2, TFAP4, IPMK, LPAR5, SEC31A, YWHAH, DCAKD, MCTP2, HGH1, RUNDC3A, MFSD2A,
ZNF558, TAF9, BBOF1, RRAGA, DLGAP5, ZNF688, SCN1B, OTX1, CCDC122, KRTAP12-3, LRP11, NCS1, SPACA6, CA14, MPHOSPH6, UBE2V1, FAM193A, PRSS8, PGBD5, KIR3DX1, SDHAF2, GDI2, RB1CC1, KLF16, INS,
ACVR1, LRRC61, PARP9, INPP5B, HIF1AN, WASL, MTX3, CHD1L, SSC5D, UGT1A6, IGLJ4, TECPR2, FIRRM, ZNF843, COPB1, RAE1, ZNF570, PUM2, NAPA, ZNF670-ZNF695, TENT5C, CASP4, RASA3, DCBLD2, SALL1,
DNTTIP1, TREX1, CDK2, KMT5B, MED30, VSTM4, COA4, STARD3NL, ZNF415, CHEK2, TFPI2, ZC3HAV1, BLOC1S6, CABP2, SEPTIN1, NDUFS7, SPAG16, NCK2, OTUD6B, MAPRE2, TAS1R3, DNAJB1, MEF2D, HINT2, C5AR2,
PERP, RTP3, FAM131A, GMNN, C8G, TNNI3K, UBC, ID1, BCL7C, ZNF567, HMGB2, SELE, INSL3, TMOD2, PTGFRN, SMARCC1, TRAV25, SFN, ERMARD, NUCB1, ZNF230, DSCAML1, BARX2, CDT1, TLE3,
VWA2, GNAL, BAHD1, PTPN7, PARP8, MRPL15, CCDC43, KRTAP26-1, TMEM167B, SLC35G2, RHOBTB1, MT-CO1, HOXB5, KDM1A, ASL, NTN4, MAPK1IP1L, BRSK2, CLEC17A, COG2, CHCHD1, ZYG11A, CDCA5, PCLO, PRDX1,
ZNF639, PREX1, LRRC23, IFIH1, IFIT3, ATAD3A, CCT5, KDM1B, ATP6V1B2, HAAO, KCTD3, FBXO43, CIMAP1C, FNDC5, RCAN1, LY6K, IDE, VAT1, RDX, PIK3C3, STAT3, FAM111B, PAAF1, CHRD, KLLN,
HNF1A, INCA1, TMEM245, NT5C3A, IGLV3-19, TMBIM4, APBB1IP, BOLA1, MUTYH, STK35, MORC4, FIBP, PRKDC, SFSWAP, ATG4B, MKLN1, SNAPC5, DLX4, ELAPOR2, NTHL1, MT1F, FLI1, EAF2, RGS2, BBS7,
SERINC3, INTS5, ABCA4, EHD4, IRAK4, ZSCAN9, APEX2, COMMD4, PGGT1B, SMIM5, SLF2, ACOX2, MDH1, HRH3, PCNX3, BCAS2, RHOBTB3, MVB12B, ZBED6, AGPAT1, TBC1D19, CDC42SE2, RCBTB2, FAM43B, HSD17B6,
RNF220, PLPP2, TTC36, PDZD9, TAOK3, ZNF26, TIPIN, MPP7, DAB2IP, CACNB1, OCIAD2, NDUFB4, MAN2A1, TBL1XR1, LUC7L2, ORC6, ZFP90, SPRY4, TFF2, DNAJC5, ZNF461, TYK2, MEX3D, DUSP28, LTBP1,
LPGAT1, MRPS18C, SEPTIN9, PLS1, S100A13, UTP14A, UBXN11, MTRFR, HSD17B3, SLC7A8, EIF3A, DDX56, ICAM1, MINDY1, ZNF169, TBXAS1, ASTN2, PLA2G7, IRS1, RPS27L, MAP1LC3A, CCN4, CPQ, KANSL3, PIP5KL1,
ARL15, SMKR1, ROPN1L, NUS1, TSNAX, HAPLN1, RNF216, SDR42E1, VPS4A, EPG5, TK1, POLR2H, ZNHIT2, RRP9, SIRPA, KIAA2012, TRIM69, MTMR4, ATXN7L3, ZNF273, IFITM3, AAMDC, ZSWIM6, AFG2B, MED19,
PDCD1LG2, MPDU1, BGLAP, TYMP, CSNK1A1, TEX53, CD40, GLTP, MAP4, ARL6IP1, SLK, ADAMTSL5, FHIP2A, GPR107, ESS2, GNG3, CDC42EP3, CDK10, BLOC1S1, COQ7, UBE2R2, UROD, MXRA5, MOB4, HIVEP2,
RPL31, OSER1, ADAP2, LRRC28, SBDS, CEP192, TAF13, RAB26, ESR2, OIP5, PNMT, NPAS2, SPATA24, CDCA4, MRTFA, CLCN7, TLCD4, KCNC4, CEP295, CYBA, ECT2, FOXD1, COPB2, NCOA5, WDCP,
PGLS, ACRBP, ANTXR2, ZNF366, WASF2, IL17RC, PAN3, RIPOR2, FKBP4, SBF1, STK33, RND2, ATG2A, RHEBL1, ACSL1, JUNB, PRTG, PMM1, ZNF429, C4orf46, PPAN, MYL12A, BTC, SMAP2, CCDC25,
FCHO2, RPS27, ATP1B1, XRCC1, CHM, FOXL1, SERPINI1, MARK3, DNAAF6, DKC1, FBXO8, ILK, XKR7, MYO1A, MVB12A, DPAGT1, CNR1, GRK7, CLEC19A, ZNF354A, NAA80, SPEF1, UBE2L5, MICOS10-NBL1, METTL1,
FAM216B, PDCD11, PARD6B, IGLV3-25, NSRP1, RASGRP3, RNF214, CYP2B6, VTI1B, PHYHIP, AQP1, MICB, P2RY2, FARS2, CCDC92, SMC5, PLEKHG4, CHRNA5, LIPE, FZD7, SNX32, JAGN1, ENPP3, OR5BS1, IGKV1D-43,
CENPF, TBC1D1, TMEM209, TMEM45A, CIZ1, PSMC2, CYLD, CDH26, SCO1, ITPKC, POM121L2, TMEM69, GNL3L, TUBGCP5, CPSF1, CHSY1, PPP1R12C, ZNF680, KPNA7, OLFML3, C1orf232, PTCH1, ORMDL2, ICA1L, MED20,
CUL2, FAM89B, ATPAF1, POLN, STAM2, SLC26A2, TRAV8-6, CWF19L2, ATP11B, ACTR5, KNOP1, TRDJ3, MRPL34, DYNC1I1, C6orf52, RAB7A, PDSS1, MCCC1, ASB14, SH3GL3, HCN1, ARHGEF17, SGMS2, PLAGL2, MAN1C1,
FBN3, CEMIP, DIXDC1, ACIN1, PARP11, TMEM265, MMP20, GON4L, EEF1AKMT4-ECE2, ABTB2, CFAP73, SMC1A, SSBP3, THSD8, RAP2C, CCDC186, SHF, SPRR2D, HS6ST1, UBL5, CREB3L1, KLF15, ZNF703, MTSS1, MTCP1,
PML, MS4A1, KDELR3, LAMP1, TRANK1, CPT2, HCN2, TIGD7, SERF2, SCRT1, HSPA9, DACH1, XPNPEP1, PSMB8, TXNDC16, FKBPL, RAD51AP1, TNK1, NAT1, VPS26A, SUMF1, XPNPEP3, ZNF180, EIF2AK1, PMS2,
KDM8, SLC22A7, UPK3BL1, PEX1, SYAP1, SLC2A9, DHRSX, UBXN7, FYN, LYPD6, ARHGAP31, LPAR2, CAPN5, GINS3, ITGA2, CDHR3, ECHDC1, WDR83, PXK, TEDC1, PGAM1, RORC, RBM39, MAP4K5, MON2,
ZNF526, HOXA5, EIF4ENIF1, TSPAN31, INAFM1, SEMA4A, QSOX1, ST3GAL1, CENPE, OGG1, DPM3, PRKAB1, JTB, PIGP, SLC71A1, RHBDF2, EHD1, HOXC9, B3GNT4, RPS6KA3, SRPX2, HSPG2, SLC25A1, TJAP1, OBI1,
SPTBN4, PAOX, PRKRIP1, FAM199X, CFAP97, LITAFD, SMC3, LDHB, SANBR, CCR10, IGKV2D-30, UBL3, TRAPPC6A, PLAT, MED12, CCDC77, ARMC10, C15orf62, TSSK6, CARMIL1, CHAF1A, KAT8, ITGB2, CTRB1, SYNGR2,
FKRP, XDH, SPIN1, FAM110B, KDM3A, TRAP1, CHMP2A, ANKHD1-EIF4EBP3, TENM3, BBS12, EPC1, ADAR, SENP3, TNFRSF1A, NSUN3, DST, SSH2, SIRT6, TEAD1, WDR45B, LYSMD2, ASF1A, HMOX1, ADGRG1, NME3,
ARF5, BRF1, ARL2, NUP50, SFT2D3, TRABD, KLHL40, BASP1, ABR, POLG, UBE2D1, PTPN1, MOSPD1, EVPLL, DEPTOR, CHAC1, ZDHHC6, RNF157, CORO1C, ARL13B, SLC4A1AP, ZC3H13, PELI2, THEM4, LDHA,
ZNF420, HSD11B1L, CRIPAK, CDC42BPB, SYMPK, NUCB2, ACADVL, CEP57L1, GALNT10, MTERF2, CDC20, PDP1, SAFB, PFN2, UNC5B, GPC6, PPP1R9A, ZNF740, CAB39, SPATA4, ERAP2, MCOLN2, FRAT1, SDE2, FEM1C,
CEP350, IFT54, PLEKHG7, ARFRP1, PRELID1, KAT2A, KLF10, MFGE8, GSKIP, OAF, KHDC4, ADA2, EPB41, GH2, ASB6, SLC7A2, POP7, RAB6A, SLC7A11, RPS18, NFATC2, EEF2KMT, RFWD3, GRK4, LRRC9,
DHRS7B, CFB, TMEM132D, SLC12A2, PAIP2, FA2H, ZNF408, CEBPE, MFAP1, REEP3, TIMM22, RSPH1, PPIC, PRP4K, PIWIL4, ARGLU1, PFDN2, CCDC159, KCNK12, RBFA, WDFY1, TXNDC17, USP8, DLD, FLYWCH1,
CCNH, MYO15B, ZBTB3, PDGFC, DPYD, SNTA1, FBN1, PSRC1, HAUS2, CYRIB, SOS1, PFN3, RPL35, IFT27, GH1, HAP1, SCN5A, ARRDC4, ZNF587B, PHKG1, FHIT, PCTP, MIDN, COG5, PLD5,
NOVA1, CNKSR3, KCNS3, ARHGAP40, NIPAL4, BMP8A, ATAD3C, HSF2, TRBV27, IL31RA, PCBD1, CDIN1, GALNT14, ZYG11B, TCERG1, TMED9, GOLGA7, TTLL1, PSMD8, VPS35L, SLC27A1, PHETA1, CEP128, FHL3, SNTN,
DOK7, BIVM-ERCC5, MISP, TIMM29, IRX2, SSU72L6, RAB10, FRMD4B, KIDINS220, TRAF4, EBPL, PIGH, CDKL5, GPR148, RNF2, SLC16A5, NCAPH, CAPN9, KCNH7, RABGEF1, C19orf47, UFL1, RCN2, ALAD, CWC22,
ASMTL, PDLIM2, C15orf40, ZFP91-CNTF, BDH1, GYS1, CAPZA1, RUSF1, NOC4L, CCS, MAN2B2, HOXB2, PHF20L1, SLC38A7, ARPC4, AMPD2, ATP5ME, NTRK2, SEMA3F, IL18RAP, MALL, INO80B-WBP1, SPHK2, AP5Z1, CHRM4,
LY9, LAIR1, TAB1, RAB11FIP3, FAT2, SENP8, TRIM28, YEATS4, SYK, MGAT2, PHF14, UQCR11, MND1, DDX27, MRPS2, DHX30, ACOT11, SLC67A2, SND1, TDRD5, CCNL1, PLSCR3, MANBA, CSKMT, KIF23,
NDUFV3, CRK, ATP11A, CD1D, AVPR1A, CLCN3, IGF1R, CAP1, CREBL2, GFOD2, PLPP6, MAPK11, H2AC25, LMBRD2, SNX17, ACADL, CALM2, SULT2B1, POMT2, MVK, ICE1, SHISA6, LOXL2, PPARD, ZBTB48,
GARRE1, MAFF, LNPK, CDC42EP4, DPYSL3, TCIRG1, ZNF658, UBE2W, PNP, ATP6V0D2, ZNF718, IRX2-DT, RNF114, NEU4, P2RX5, CHCHD6, TBC1D9B, ZFYVE19, FASTKD2, WRAP73, LIFR, EEF1AKMT3, MASTL, MED23, MYOT,
HSD17B7, TDRD12, SLC25A34, CD81, C1orf35, ABCA6, CTNND1, EXOC3L1, CFAP210, EREG, CEP68, REPS1, R3HDML, DDHD1, SEPTIN10, GCNT4, MARCHF10, ZNF7, TRAV17, RPL9, GLYCTK, IGKV1-8, CNR2, BDP1, TULP3,
SPART, ARHGAP19, KIAA0753, SUPT4H1, DKK1, LINS1, SDHA, VCF2, GSTM4, PRR16, MRPS14, BET1, ELOVL4, GRINA, YIPF1, MBTPS2, ZNF599, ATP8A2, NNMT, STK36, LYRM2, NCKIPSD, C19orf48P, POLD3, RBBP6,
ENDOG, SYCE3, PROS1, LAMP2, TCEAL4, PHF19, ZMYM5, ACAA1, ZNF550, TLR3, ABITRAM, EBF4, DPP3, ZFYVE28, TMC8, GK, KCND1, IGLV6-57, SEC24C, HHAT, GALNT9, PKN1, ISG15, OR7C1, SLC27A4,
SART3, CCDC180, SELENOS, NBPF9, PPFIA4, BZW2, KRT8, TAC4, TFPT, KRAS, PPP1R10, HMGA1, GSTA4, ARHGAP15, CCNP, GPR33, UPF1, ACBD7, MRPL1, SAMD13, ITPKA, FAHD1, CCDC90B, ERAL1, GTF2E2,
SCG2, B4GALT7, RNF41, FAM124A, ANKRD10, ELOVL6, CAPRIN2, SPAST, C18orf32, LIN7B, BRSK1, ALPK2, MRPL16, SUB1, NR4A3, INTS13, MORN3, DGCR8, LRRC1, AGBL4, COPS5, SLC9B1, PELI1, PET100, INAFM2,
ACOT6, CFAP58, TRIM26, GOLGA4, SLC35C1, NOA1, SH3GLB1, GPS2, PRR23C, YBX1, ZSWIM8, ITSN1, GALNT3, PLEKHJ1, VWA3A, IGSF9B, CNTRL, CTNNA2, BTG1, PRPF18, ANAPC4, ADAMTS14, HDAC1, DEDD2, NPL,
HDLBP, HS3ST3A1, ZNF827, ALG6, LATS1, DCAF4, TPX2, RAB13, FUBP3, HDAC2, ARID1A, PYY, POLR3GL, C8orf58, SIRT4, C8orf82, COX19, KCNK13, CFAP90, WASHC2A, ARL4C, NDUFV1, DYNC2H1, CTBP1, IRF8,
NUMB, TCF7, DENND6B, HPS5, SGK3, KCNT1, TRIM21, AAAS, ZNF318, CHMP4B, THAP1, UBAP2L, NAGLU, ZNF487, TSTD1, CAST, PTGDS, BLOC1S5, RAP1GDS1, MAP2K1, TRBV14, PHF8, NKAIN2, SLC39A14, PTPN4,
IGKV1D-8, CHUK, CFLAR, SRRM3, RAPH1, TMEM50A, ZNF254, LGALS3, ZBTB32, FAM168B, AP5M1, BTN2A2, SCFD2, THNSL2, PHACTR2, CDK15, SP110, MKS1, DSTYK, KRT18, C5orf34, HOXC6, SPATC1, UBE2A, CLHC1,
MIOS, NAXE, MSH3, CCNO, ZNF654, CNDP2, EPS8, TRAJ31, DHRS2, SDC4, SLC9A1, EGF, CAPN7, ZNF585B, ITGAV, TYR, LYRM4, LRFN2, TACC2, MINDY2, NT5DC1, ERVMER34-1, CCDC39, SF3B5, ZNF598,
MEIS2, NT5DC2, ZNF778, DMXL1, TCF19, CENPQ, APMAP, TMSB4X, PPFIBP1, NLRP4, CSDE1, CEP15, GRIN1, TFG, AK6, MYD88, QTRT2, RCOR2, C1QTNF5, YAP1, PTK6, SVBP, ZNF414, ACTRT3, FBXO9,
FEM1A, TXNDC9, HEATR1, PLPP4, CCSER1, CHCHD3, NR2C2AP, SLC17A5, PLOD1, RGS16, SMAD6, PTPA, ZNF121, PLEKHH3, POMGNT2, GCSAM, RHOF, KATNBL1, CRCP, STAM, ATP6V0A4, ZNF444, CDK18, TMEM67, GTF2A1,
FCMR, LONP1, ATAD5, MRPL37, CTNNAL1, JAZF1, ACO2, SPTLC3, ZC3H3, BANF1, ZBTB14, MST1R, CHRNA4, DR1, MRPL49, ACY1, WDR3, CREB3L2, CACNG6, FBXO28, BMAL1, TKFC, KLHL42, SGK2, PNPT1,
SLC1A7, MRPL27, RUFY1, CCNQ, SUPT6H, NBL1, RBM4B, BTBD7, ANXA11, DNAJB9, TSPAN12, ZNF724, GABRQ, ADAM9, AHSA2P, LTB, NFKBIA, MORF4L1, KIF3C, POLE3, ELP1, ZMYND19, EHD2, FHAD1, TUBA3C,
MYEF2, BCAP31, CDX1, ZNF511-PRAP1, TRDV3, RAD23B, GIT1, BRMS1L, SF3B6, NR6A1, ENSA, SOWAHD, MTURN, ACOX3, SIAH2, FEN1, CCM2, SYTL3, GYG1, PIK3CB, EDEM1, MT1B, IARS1, ENAH, RPS13,
GRPR, AQP2, MCUB, HAUS6, HLF, DRC3, ZBTB10, JUP, TOMM34, XRCC6, GPR180, TMEM107, LIG4, SLC46A2, DNASE1, RPS10-NUDT3, EPN1, NINJ2, MIB1, FOXC1, EIF2B3, TTC7A, MELTF, MINDY4, SEC14L5,
LDLRAD4, C2orf68, C2orf72, ZNF581, TIA1, C1GALT1C1L, GUCA2B, RNF121, ENC1, UBXN2B, TAB3, AMFR, MECR, MRE11, GLO1, TP53BP2, GPR137, HOXD12, LIPH, DIPK2A, PSMA1, RPL39, ZNF721, ZNF266, MSANTD2,
SLC60A1, TSPAN33, PPP1R15B, YARS2, RMI2, CCDC30, PRSS12, SPINT1, TIRAP, P4HB, NDUFC2, SLC2A8, SF3B4, STUB1, ZBTB34, ST6GALNAC1, ZNF268, RNF146, ETFRF1, ERC1, H1-10, PCBP4, CCDC28A-AS1, C1QTNF9B, CEMP1,
ALPK1, KCNF1, HIF1A, NXN, PPM1F, PDLIM5, FHOD3, CARM1, HAVCR2, ATP8B1, KIF27, PCP4L1, STAT5B, NUFIP1, LIME1, MRPL19, PLEK, RFT1, TUT4, ATP5F1B, OR4K2, HS3ST3B1, TMEM115, NBEAL1, CFAP410,
DRG2, GBP5, FNBP1L, TIMP2, HTATIP2, GTF2H4, LRIG1, TUBB2A, CRKL, CD59, SNX27, PCYOX1L, TMEM230, HES3, FITM1, WNK4, RPL19, TAF6, POLR3A, DHX40, ATP7B, SLC30A7, TMEM18, FAM220A, G6PD,
MYBPHL, AGR3, TPH2, MEF2B, CSHL1, ANKRD50, POLD2, AK1, VRTN, FANCD2OS, ZDHHC2, LAMC3, TECTA, PDE6D, TERT, MARVELD3, RC3H2, TOR1A, MKRN2, CACTIN, IFT20, RFXANK, TRMO, TPSG1, JARID2,
NCR3LG1, DNM2, MYL11, TRNAU1AP, POLR1D, INSC, DNAJC30, TRIM23, SNRPF, PEF1, SAP30, PCNX1, RASGRP4, PTX3, EDF1, HERC4, NUDT6, RBM8A, LTBP3, ARHGEF40, L3MBTL1, SETX, PSMG2, EPC2, CD101,
IQCN, CHORDC1, KMT2D, PPARGC1A, C5orf24, VGLL4, NIFK, HOXA1, MYH15, ZNF706, TUBGCP2, HNF4G, MNS1, STEAP4, AP5S1, SLC2A13, ABCB10, CPED1, SLC6A20, GPSM1, NIPAL2, ZNF766, NLRC4, CCDC190, RAPGEF2,
ETV3, RPF1, SETD7, ZNF589, LZIC, PPP4R2, ZBTB7B, RPRD2, ADAMTS8, PRM3, FIMP1, TAF1C, ZDHHC20, SEC14L1, PSMA3, STOML2, RPS27A, CHERP, STIP1, APOBEC3B, POM121, ZNF81, CR1L, PCDHB3, GARS1,
TET2, KPNA6, TRNT1, FBXO38, MED1, ATR, NRM, NQO2, MBOAT1, TRAPPC2, CCAR2, PPIL4, MRPL35, ZNF695, SMIM7, ZNF251, TRDJ1, CPS1, ID3, SLC16A2, ITGAM, CFAP61, SPRYD3, DNAH5, SLC67A1,
ZC3H12B, LIMD1, TM9SF4, HERC5, RAB23, FBXO34, TRIM13, HACL1, EPHB6, ENPP1, LCE1C, CCDC71L, PLPPR2, MT-ND2, GNG14, BBX, PHLDA3, DMTF1, DIRAS2, SLC37A1, TMEM120B, PGPEP1, TM6SF1, LZTFL1, RASSF10,
SUPV3L1, EPS15, ZFAND6, NABP2, ZMYM4, ZNF530, WWC2, PTBP3, NDUFA8, ALDH16A1, SLC5A5, SLC2A11, TMEM65, IFFO2, CHD8, NUCKS1, CENPB, NUB1, MSRA, MAML2, POU2AF1, KIAA0825, JAM3, ADCY6, POLK,
TTC19, IZUMO2, TRMT11, SMIM10L1, NELFE, EIF2S3, LOC114841037, UBE2F-SCLY, WDR24, LRBA, RACK1, FANCE, ZNF675, EPHA2, DRAM1, TRAPPC2B, PTGS2, IL21R, SSBP2, PTMA, CNOT10, FLT4, HYOU1, POLH, EXT1,
LCP2, TXN, USF3, POC5, CCNI, BAZ1A, RTTN, DGKI, TSNAX-DISC1, UTP3, TRGV3, MPND, ZNF785, TNPO3, FABP4, GMCL1, MAGED2, MED8, MYBPH, WIPF1, SDSL, MAPK8IP2, CD8A, UVSSA, SCAF11,
SCAF1, ZFP69B, LOXL3, RBM12B, TIMM10, RWDD2B, TBCB, MAFA, CTU2, SYNGAP1, ERI1, C8orf74, DDX60, WIZ, GATAD1, SLC14A2, ZNF77, C7, SMIM31, STUM, STEEP1, TMEM134, WARS2, ZC2HC1A, PPP2R1A,
DNAH3, KCTD21, HOXB8, KDSR, CENPL, TCP1, COX7C, NXF1, FDPS, CD274, FLAD1, HGSNAT, GLDN, C2orf42, REEP4, UBN1, NAA40, NSUN5, SKA2, ATP2B4, SNRNP27, ATG4C, IKBIP, PKN2, ZNF514,
DUSP16, PFAS, ZNF862, PRELP, TIGD1, SNRNP70, MAB21L3, CRYM, RASSF5, DDAH2, NAA10, PEX5, P3H1, OGFOD1, PRPF38B, EPHA7, PSMB1, NPLOC4, ZFR2, POU2F2, MDM4, ZNF548, TMSB15A, BCAM, CCDC88A,
UBXN6, PTP4A2, LRPAP1, TNFRSF9, MISP3, DRC10, ATP2B2, BAG2, CREB5, EIF4EBP3, ABHD14A-ACY1, TAF3, GPC1, KLF4, SLC7A1, GPR176, ASPH, SH2B2, SCX, CEP78, CPN2, ZNF443, NIPSNAP3A, CCT4, ZFAND4,
HLA-DPA1, DEUP1, PDIA6, PDE4B, HIBCH, SNX13, DERPC, PLEKHA2, SESN1, SRR, STRIP1, PRRT2, INHBB, NUAK2, MMP19, EFCAB5, LGMN, TXNL4A, SYNE3, COMMD10, TEX44, ATP12A, DGKZ, KIFC1, CCDC93,
PSMD12, TBR1, NPEPL1, SMCR8, PPWD1, RPS29, IFI6, SBNO1, DOHH, SSTR4, WDR77, ITPKB, NOTCH4, TRAJ11, SUOX, FXYD2, WSB1, CEACAM5, ZFAND5, ASPHD2, KYAT3, IREB2, ANKRD35, GATA3, TFPI,
PDS5B, STARD13, SSMEM1, PLA2G6, ACOXL, CCDC138, SAMD15, NKAP, ZNF418, GRHPR, ANXA5, DIRAS1, PLPBP, EXOSC5, ZNF367, SP4, C11orf98, CSF3, PGM2L1, SLX4IP, SEC23IP, TNFRSF11B, PMPCA, CD80, SRF,
SHLD3, GOPC, TMED8, CRNKL1, CCDC152, ZNF316, PMEPA1, UROS, BDKRB2, TMEM86A, C22orf39, XKR9, ALOX15, GCM1, SMIM19, CYSLTR1, SYDE2, ST7, ORC5, ALG12, TOMM70, RSRC1, PCNT, ADIPOR2, MED15,
APOBEC3D, PWWP3A, FDXACB1, GPATCH8, ITPRID2, ICAM2, INPP5D, DYNC2I1, MTSS2, PARVB, PRORP, MED11, ANKS1B, CCDC174, SRBD1, SRA1, LMAN2, MTRNR2L3, TCEA2, UPF3B, DNMT3A, C1RL, AHSP, RPS19, GOLGA3,
ZNF442, CTCF, WASHC2C, GALNT7, B4GALT5, IFT81, CDH3, SCAMP3, CPE, PMPCB, AHCYL1, VGLL2, LUC7L3, ATG7, MAB21L4, CDH24, TAAR6, SYNJ1, C5orf47, LYG1, TAMM41, SPIDR, ROPN1B, C19orf12, SLC38A6,
GPR157, ZER1, ZFP14, ZNF717, KANSL1, LRTOMT, EFNA3, ERI3, TELO2, SYCP3, MSN, ARHGAP4, SAXO5, TRIM3, RITA1, MAP3K1, CAMKK2, IFT25, DNAJB2, PRAC2, PLCXD1, MICAL3, RAD52, CCDC127, WARS1,
ATXN2, MCFD2, S100A3, TSC1, PPARA, EBF2, UBE4A, SLC22A23, PALM, MSMB, SPESP1, SH3BP4, DLX3, DMTN, GPC4, GUCY1B1, CFAP54, TMEM164, TUT1, SFXN4, SLC66A1LP, DTX1, MYO5C, ATG4A, MPHOSPH8,
CHD2, KCNK2, SPINK2, POLR2I, METTL2B, CCDC183, PHF5A, PYCARD, ANXA2R, DUSP4, NFATC2IP, WDR37, SLC30A4, ALG8, JPH1, NUP153, C1orf94, ERMP1, C19orf53, TRAF3, SH3BP5, EAF1, PDK3, OXNAD1, IGDCC4,
ZFTRAF1, IL12RB1, DERA, TMEM131L, FAM107B, GPD1L, DNAJB14, DNAAF8, ZFAND3, MYO5A, RINT1, KHK, HIBADH, PCM1, COQ8A, RBM34, GRB7, CD320, ITGA1, CFAP298, SEMA4C, GTF3A, YLPM1, PKM, TMEM129,
TPD52, CYP4F11, PDE7A, REEP5, E2F8, CHRDL2, MRS2, PCDH12, SSU72, ST7L, ERO1A, ACBD5, SMARCAD1, PARVG, RTN4RL1, GTPBP8, NDRG1, CIDEB, SIGLEC10, SUGCT, EIF5A2, FOXO1, DOCK9, E2F4, DCK,
PRR3, ARNT2, TTBK2, RETREG3, POLB, TUSC2, THRA, CASP8, HSPB9, MICU1, ECHDC2, URM1, HESX1, ADGRG3, GFRA2, PPP1R16B, OLFM2, TBC1D15, NIBAN1, ZNF286A, QRSL1, FGD6, AK7, THBD, TUFM,
CABCOCO1, ACTR3, ZNF789, ROR1, BRWD3, TSPO2, DLEU1, RBBP4, GALNT12, MEST, SMARCAL1, RHOG, NOC2L, APLP2, FTCD, PSMB2, SPON2, TNKS2, SPNS2, LPCAT3, ZNF579, ATAD3B, PDLIM1, YPEL5, CDK12,
PJVK, SCGB2B2, RNH1, C1orf74, ANP32A, SLU7, RAET1E, BICRA, FOSL2, KIN, MRPL36, NELL1, ATP6AP2, FASN, CCDC82, DNAAF1, ATF2, CSNK2B, GREB1, CRAT, PIERCE2, ZPBP2, PICALM, RBM22, CD2AP,
LMTK3, GGACT, HEMK2, KCNH4, ELMO3, NCOR1, PGAM5, INPP1, ZNF572, TARS1, FANCG, SLC35D1, CD36, EPHX2, TMEM182, ETF1, TRAC, CTDP1, ARF6, WBP11, TRIM24, GAA, MYO19, MED18, ZSWIM4,
BBIP1, GLTPD2, EPHA6, SLF1, ANKRD40, ROR2, TRMT6, INTS15, CYP51A1, PRCD, VWA5A, TGOLN2, MBD5, ZNF253, PSME3IP1, CDC42BPA, SLC10A7, SLC19A2, HOXB1, ZDHHC5, SOWAHB, SP7, CYP2R1, CLPTM1, G3BP2,
CCT8, FAHD2A, GJA3, KLHDC8A, HM13, ZSCAN21, CCDC163, C1orf105, TRIT1, LDLRAD3, PKD2, ACCS, FAXDC2, IGSF22, PLRG1, APH1A, RMND1, AHR, TENT2, MAGEF1, CHST8, ZNF446, ETHE1, VPS16, LOC440313,
ANKRD13A, NGLY1, RAD51, PFN1, PI4KB, GAR1, WTAP, TMEM60, TNRC6C, SNX4, TIMM8A, DNAI4, KBTBD7, TIGAR, RPL28, CBR1, NR1H2, TOMM40L, EIF3M, GRIP2, KRTCAP2, IL17RB, MIPOL1, UBIAD1, TIPE3,
INSL6, CSGALNACT1, ITM2C, ELAPOR1, SPEN, ZNF678, OLFML2B, MAOA, TTC21B, S100A9, NUTF2, ZBTB1, BCL3, PLA2G2F, KLF3, MYL6, UBA6, PGM3, TMEM223, CHTF18, SP1, EEF1AKMT1, SOD1, SERPINE2, BCL2A1,
RAB19, PIGB, FDX1, MAP3K7CL, SELENBP1, CCDC170, CRIP3, PFKP, MLC1, CIMAP3, ENKD1, MB, PITHD1, ADTRP, KIF12, PLPP5, EXO5, HASPIN, ANAPC2, OR11L1, GCFC2, FAM47E, ANXA9, KCNIP1, TPP2,
RNGTT, TTC33, GUCA1A, BHLHE41, DUSP19, ZNF491, TCHHL1, PTPRC, FAM117B, GTPBP3, ACTMAP, DNAL1, MED28, GNL2, TMEM61, NCBP2AS2, SPACDR, XK, BOLA3, TLCD3A, RTRAF, PABPC1L, TSC22D2, IFT122, AFF1,
FANCI, PIGC, ZNF48, CYP26A1, UQCRH, FAM241B, PBXIP1, LEMD2, NFATC4, APBB3, PRPF4, CHMP7, MBD4, HMBOX1, MARCHF7, UBE2G2, PHF13, TSKU, BTF3L4, PIP4P1, NRROS, SPAG4, C1S, PTPN6, RPS6KC1,
ABHD12, SLC44A2, GRWD1, UMPS, ARMH1, ADAT2, GLP2R, EIF2AK3, ZNF525, CCDC97, CACNG4, SLC4A10, UBP1, MTX1, POLR2L, BEND5, NAALADL2, LARP4B, CETN3, TERF2IP, ABLIM3, ITGA7, ASB7, ARMCX4, GLRA1,
IPPK, CIB4, S100A14, SNX29, ENTPD5, BCL11B, PET117, HARS2, BCDIN3D, MAD1L1, FOXJ3, RGMA, SNX15, PURB, AP1G2, STXBP5L, CEP44, EFNA1, MAPK3, TMEM258, UBE3D, TRAJ32, THOP1, KRTAP1-5, PDHB,
ETV1, ERP29, IFI16, CIMAP1B, NOSIP, CCDC3, B3GNT7, NOL4L, N4BP3, ATP5MF-PTCD1, UBQLN4, CDX2, TRUB1, NUP93, NWD1, IL20, LTB4R, EPS8L1, KLHDC2, DBR1, RAD51B, AP2B1, SLC11A2, NAV2, STAMBPL1,
CSNK2A2, C6orf141, RAB11A, ATP6V0E2, NUP37, DEPDC1B, MID2, ERCC2, GPR132, SYNRG, ZDHHC11, ZNF585A, USP2, TRIM65, TBCE, CACYBP, SPDL1, TBC1D13, GTF2I, QSOX2, SPMIP4, UQCC3, PRPF40A, MBD6, ANKRD13B,
ARFGAP2, FAM91A1, OAZ1, CPTP, CATSPERG, ZNF799, SORT1, KIAA1671, ZNF709, TMBIM6, CAMK2N1, PSMD14, PITPNM3, PRR15, AJUBA, KLHDC10, CMIP, CRYBB1, ERH, PRR14, KPTN, CCNB1, ATP6V0A2, MAPT, OSTC,
LOC100505841, NSMAF, BLK, POR, UPF2, KCNMB3, HK1, MAP2K4, GRIN2D, PIH1D1, ALG3, RAB31, GPAM, PSMD2, OARD1, RREB1, PROX1, ODAD3, MCM10, CYP2C19, TZMP1, GPR161, PRDM11, PPP5C, ING3,
SYS1-DBNDD2, ATIC, ERGIC2, SCYL1, CSTF1, SH3BGRL, AAR2, RBM7, TSTD3P, FOXP1, CENPV, USP4, FZR1, PPM1E, RIPK4, RALA, ZMAT3, AKAP6, DAPL1, IRF2BP1, CARF, RABAC1, PIK3CA, C3orf70, ERCC1,
NUP107, NDRG4, TAF12, ABCB7, TAP1, CD200R1L, C5orf22, MRC2, LARP7, CBR3, VSTM5, SCO2, TMF1, ANKRD55, MITF, KCNJ11, ZKSCAN4, ADD3, LRIG3, DNAAF11, MEGF11, CRYBG3, RCOR1, TAF11, MXI1,
FBXO31, COA8, SDF4, UBE2QL1, ZFP36, HECA, TMPO, LSG1, MAP3K3, UBAP2, SDCBP2, POT1, CALCA, MRPS18A, NUP88, ANKRD36B, HOXD3, ULK1, PTPRZ1, IGBP1, SEMA6A, PJA2, AP2S1, CHRNA1, PNRC1,
ANO2, GJB1, ZBTB17, IL27, CLTC, AGBL3, TRAPPC6B, KRT222, ALDH3A1, SMAD1, LAMA2, RNF26, IGFN1, KIAA1958, C2orf15, MEA1, ASCL2, NOXO1, ALOX5, EGFR, ANKRD34A, EFNB2, CIPC, TOMM6, GMDS,
DCAF4L1, PPP4R3B, MISO1, H2AC7, SQLE, NSFL1C, RASSF1, MED14, ANKRD13C, LMAN1L, CXCL10, ALMS1, SIPA1L1, PSMC6, FXYD7, ELOVL5, RASA1, CASTOR3P, TSC22D4, ST13, PER2, C1orf162, PPP2R5A, MAP1A, SLC8B1,
ITGB1BP1, SLIT3, PODNL1, ACLY, TRIM6-TRIM34, TYW5, ATP6V1A, BTBD18, PUF60, SNAP23, TMPRSS7, ZXDC, FAM170B, PPP1R12B, NEO1, GFI1B, SLC30A1, DCSTAMP, PRSS36, LLPH, DDX41, NLE1, RHOBTB2, TRPV3, SSC4D,
KLHDC4, ANKH, SLC25A4, RNF144B, NAPB, HPS3, ST3GAL2, ETFDH, DDB2, COX8A, ANKRD16, C3orf38, PDZRN3, OPA3, GNAQ, MAGOH, IQSEC2, BUB1, MOB3B, SORD, ZSWIM9, RFK, MACIR, PYROXD2, DRC8,
TTC21A, GOLGA5, BTN3A3, TRIP10, NUMA1, GLMP, RMDN1, RPL10, NXPE2, TXLNG, TMEM239, MEGF6, LRR1, MORN5, RHBG, COPS9, SMCHD1, MCMBP, PAH, DBF4, GNG13, ARHGAP17, PLAGL1, CXXC5, ADISSP,
ZDHHC21, TSNAXIP1, CCN1, TMEM71, ZNF432, RAD54B, CROCC, ZNF426, FGFR1OP2, ARIH1, MIMS2, USP43, CNN2, DDX23, AGXT, SLC2A4RG, AHCYL2, STX1B, HEY2, ITGB1, TGFBR2, GPR158, MR1, GINS2, HERC6,
INSYN2A, NCAM2, UPK1A, HBA1, MAPK10, EPM2AIP1, STYX, DPEP2, YOD1, ANKRD9, HSP90AB1, ZBED8, BBLN, NKTR, BCO2, TMEM175, PPP1R15A, FAR2, SDHC, GTF3C6, VNN3P, TASP1, RPL22, PTGR3, SRRM1,
MRPL44, ACYP1, SLC68A1, SETD1A, CXCR4, SMIM29, TBC1D10B, ART3, C22orf46P, RNF13, LEPROT, GALK1, NIP7, CNPY3, ADAMTS7, PTRHD1, USP54, SFPQ, TMEM256-PLSCR3, KIAA1217, SLC16A6, PLCH1, TAFAZZIN, ZNF445, CCPG1,
MSRB2, CENPN, NFIA, COL13A1, ATP6V1H, DPY19L2, VIPAS39, PTAFR, SSH3, ATL2, ATP5MC3, SNW1, SLC27A5, TSLIG2, VPS13B, IL40, SLC16A7, SEC22B, RTKN2, TNFSF13, RBL1, HMGN4, TOP2A, GON7, CFAP53,
KIF20A, CASP5, HACD1, BMPR1A, KRTAP10-1, ERG28, GUCD1, LRRIQ1, BTN2A1, TMEM184C, CHAD, DNAI2, UBXN2A, WDR87, SNX31, CNEP1R1, TRPA1, SERPINH1, ARG2, PLGRKT, ZCRB1, PRAF2, ACTR8, ZBED3, KCNIP2,
FAS, MICU2, PUS3, UQCRC2, TMEM205, UTP6, ANKRD29, METTL2A, CTNNBL1, SLC10A6, TRIM8, HSD17B11, LCN9, JMJD1C, EMC8, STKLD1, SATB2, LY6G5C, PPP1R37, CRACR2B, DCTN4, ITPA, LCOR, MARCHF5, MCM7,
IL17C, TCTN3, DYNC1I2, IGSF9, EMP1, GTF3C2, IDNK, SLC9B2, IMPACT, MPG, LARP4, EIF5B, CNOT12, TSPOAP1, RANBP3, GNG7, KCTD5, HMCN2, TRIM44, MYBPC2, AKR1E2, PHF1, AMPD3, CHPF, ANAPC7,
CANT1, GXYLT1, CD52, ARHGAP44, SPNS3, TATDN1, RNF135, STRBP, SAAL1, MTA3, OGDHL, TMPRSS4, RALGAPA1, FAM177A1, ATP5MF, PDE1A, STK40, PTP4A1, EID2, UBE2L3, NOL12, TMEM109, ZMIZ1, NRL, ATP10D,
ISOC1, RAI1, ZNF146, NUP85, HCFC1, MYH14, PROM2, FNDC3B, FAM43A, DDX46, ZNF619, RELL1, TCFL5, LAMA3, ZNF853, GABRA3, ZNF529, RPL36A, ZNRF3, DENND10, DPCD, SDHAF4, SPACA5, GPANK1, CENPO,
NT5E, PLS3, PIGL, PEX26, UTP23, HMGXB4, INKA1, RING1, HLCS, LYZ, DPYSL2, SF1, KDM4D, MTLN, GRIP1, HOMEZ, MRPL47, SPATA20, RPS2, KLHL6, AGBL5, TOR2A, SAXO6, LRRC37B, JAKMIP2,
ULK3, GATA6, PRR35, KIAA1143, ZBED11, VMA12, NUDT16, SLC4A1, CNNM4, WHRN, B3GAT3, VAMP2, MAPK8IP3, SOST, TMPRSS6, ZFP1, GHRHR, DYNC1LI1, HNRNPH1, ADK, PDRG1, FUCA2, CNNM3, RIOX2, ADSS2,
AKAP10, DCTD, HELZ, CTSZ, TRAJ18, DYNC2LI1, PCED1A, STIM2, STK25, UGP2, EIF6, IL12B, CSNK2A1, SUMF2, DUSP3, PNOC, RASSF9, OFD1, OR5H2, IL5, RPL24, TBC1D22A, S100A4, EFHD1, PGP,
AKIRIN2, TMEM161B, TRAPPC13, MCC, CRYZ, AP3S1, BMP6, ADAMTS17, CDC16, LARS1, PDE3A, LMO4, SLC33A2, ADH7, RALBP1, ECT2L, CENPT, ZNF563, RETREG2, LACC1, KCTD18, PLK3, ATXN7L1, HYCC2, HP1BP3,
ANAPC13, IL12A, BRINP2, RNF31, CC2D2A, AATF, MYCBP, TCF25, MRPL45, POLR3G, CSF1, SUPT3H, TRIM29, ROBO3, DLG2, CALHM5, NKAIN4, ATP9A, ASPHD1, TESC, CHAF1B, COQ4, DNAJC5B, IL6, ZNF768,
NRF1, CHST13, TMEM163, PNKD, TMEM51, SPATA1, GALM, SELENOF, TMEM259, ANGEL1, AGTPBP1, DUSP18, CARMIL2, ARHGAP12, MTHFS, IL16, RABEP2, KIAA2013, SLC22A4, THOC2, ELF2, MCM2, FAF2, PRKAA1, CEP126,
PARD3B, SHARPIN, SDCBP, TMEM42, FAM133B, WDR6, SNX9, AVPI1, F3, ZBTB33, HGD, WNT4, SOX6, ZNF816, HARS1, MTIF3, SLC4A2, PKD1L2, TAPT1, RIGI, CWC27, LRFN4, ISL2, PPP1CA, ITCH,
FUOM, PEPD, NUDT17, SPHK1, ALG10, ITGA3, MAP3K9, DHFR, PRCP, CAPN2, CEP57, NARS2, NMD3, EZH1, KRT86, PLEKHO1, HMOX2, IER3IP1, DXO, RELA, MDP1, SLC25A36, UBE2F, SPOUT1, TAOK2,
DNAI3, BCAR3, SLC25A22, TNFRSF13B, OGA, SPATA7, OVOL2, VWDE, ZC3H6, HYLS1, TYSND1, GPATCH3, ACVR1C, ELOVL7, DGKE, CFAP20DC, CASP10, RPIA, NR1D2, UBTF, MINPP1, EXOSC8, SH2D4B, SPPL2B, ABCD4,
ASB3, B9D2, TMEM168, DGAT2, ZNF229, C8orf33, MEX3A, GPS1, AKR1B15, OSBPL5, GUF1, HEMGN, B4GALNT4, ZFYVE21, LYPD3, TMEM179B, LRRC3C, MAPK14, GPT2, CENPC, SLC7A13, PCBD2, SRCAP, KLHDC8B, NDC1,
GET3, PPEF1, DLX2, ERCC5, NHLRC1, BTBD10, RHOC, CCDC40, MRPL14, RILPL1, TNFAIP8, NFX1, ZNF419, MLKL, NF2, ADAM7, SLC2A10, RNF128, TRMT112, SSR1, TUBGCP6, ZNF321P, ZNF669, TIMMDC1, RNF207,
CHD7, ATG9B, VEGFC, FAIM, SLC17A9, PPP5D1P, ACTR10, FANK1, SPOCD1, TIMM9, ALKBH2, ST3GAL4, ACOT7, MYL6B, IL4I1, HES4, RHOB, TMEM97, ADAT3, DNAJA3, RHCG, MMP16, SDS, MPZL1, DHFR2,
BAZ2B, ARRB2, YWHAE, ARL6IP6, RAVER2, LMBR1, HYI, DOCK8, AKAP7, ZNF28, KMT2B, MCM3AP, PHIP, YWHAQ, DDIT4, BBS4, TNF, UFC1, KCNK6, RTKN, CLCF1, THBS3, RIC1, RNF20, DDX28,
CLTA, WASF1, DMAC2L, ACADM, MROH8, OMP, RHBDD1

Transcription factor: CREBBP (CREB binding lysine acetyltransferase)
